Organism: Homo sapiens
Source: Human Reference Atlas ASCT+B tables
Organ: bonemarrow pelvis
References: DOI: 10.3389/fimmu.2012.00302

Gene markers (4):
CD19 IGHM MS4A1 PAX5

Protein markers (7):
- CD19+
- CD20+
- CD21+
- CD22+
- CD27+
- IgD+/-
- IgM+/-

Cell type: immature B cell, bonemarrow pelvis
Located in: Bone marrow
